microRNA set: Defects in cobalamin (B12) metabolism
Species: Homo sapiens
Database: miEAA, miRPathDB Reactome mature

microRNAs (2):
hsa-miR-5590-5p hsa-miR-3064-3p
